GO term: peroxiredoxin activity
Species: Caenorhabditis elegans
Database: Gene Ontology annotations
Description: Catalysis of the reaction: [protein]-dithol + ROOH = [protein]-disulfide + H2O + ROH.
Identifier: GO:0051920
Synonyms: PRDX activity; Prx activity
Parent terms: is a peroxidase activity
Child terms with annotated genes: thioredoxin-dependent peroxiredoxin activity (2)
Aspect: molecular function
Evidence codes: IEA electronic annotation

Genes annotated directly (3):
- prdx-6 (Thioredoxin domain-containing protein): enables, IEA
- prdx-3 (putative peroxiredoxin prdx-3): enables, IEA
- prdx-2 (Peroxiredoxin prdx-2): enables, IEA
